microRNA set: mmu04510 Focal adhesion
Species: Mus musculus
Database: miEAA, miRWalk Pathways mature

microRNAs (72):
mmu-let-7b-5p, mmu-miR-101a-3p, mmu-miR-103-3p, mmu-miR-107-3p, mmu-miR-122-5p, mmu-miR-124-3p, mmu-miR-126a-3p, mmu-miR-133a-3p, mmu-miR-133a-5p, mmu-miR-136-5p, mmu-miR-143-3p, mmu-miR-145a-5p, mmu-miR-148a-3p, mmu-miR-149-5p, mmu-miR-150-5p, mmu-miR-155-5p, mmu-miR-15a-5p, mmu-miR-16-5p, mmu-miR-17-5p, mmu-miR-181a-1-3p, mmu-miR-181a-5p, mmu-miR-18a-5p, mmu-miR-190a-5p, mmu-miR-195a-5p, mmu-miR-19b-3p,
mmu-miR-1a-3p, mmu-miR-200a-3p, mmu-miR-200b-3p, mmu-miR-200c-3p, mmu-miR-205-5p, mmu-miR-20a-5p, mmu-miR-20b-5p, mmu-miR-210-3p, mmu-miR-214-3p, mmu-miR-216a-5p, mmu-miR-217-5p, mmu-miR-219a-5p, mmu-miR-21a-5p, mmu-miR-223-3p, mmu-miR-23a-3p, mmu-miR-24-3p, mmu-miR-26a-5p, mmu-miR-297a-5p, mmu-mir-29a, mmu-miR-29a-3p, mmu-miR-29b-3p, mmu-miR-29c-3p, mmu-miR-301b-3p, mmu-miR-30a-5p, mmu-miR-30e-5p,
mmu-miR-31-5p, mmu-miR-324-3p, mmu-miR-340-5p, mmu-miR-34a-5p, mmu-miR-34b-5p, mmu-miR-34c-5p, mmu-miR-362-5p, mmu-miR-425-5p, mmu-miR-429-3p, mmu-miR-449a-5p, mmu-miR-451a, mmu-miR-486a-5p, mmu-miR-497a-5p, mmu-miR-503-5p, mmu-miR-511-3p, mmu-miR-541-5p, mmu-miR-709, mmu-miR-758-3p, mmu-miR-7b-5p, mmu-miR-9-5p, mmu-miR-93-5p, mmu-mir-98
